GO term: postsynaptic neurotransmitter receptor diffusion trapping
Species: Homo sapiens
Database: Gene Ontology annotations
Description: The process by which diffusing neurotransmitter receptor becomes trapped at the postsynaptic specialization membrane. This is typically due to interaction with components of the post-synaptic specialization.
Identifier: GO:0098970
Parent terms: is a receptor localization to synapse; is a regulation of postsynaptic membrane neurotransmitter receptor levels; is a neurotransmitter receptor diffusion trapping
Aspect: biological process
Evidence codes: IBA biological aspect of ancestor; IEA electronic annotation

Genes annotated directly (3):
- CACNG2 (calcium voltage-gated channel auxiliary subunit gamma 2): involved in, IBA; IEA
- SHISA6 (shisa family member 6): involved in, IEA
- SLC12A5 (solute carrier family 12 member 5): involved in, IEA

Genes annotated directly: involved in, IBA (5):
CACNG3, CACNG7, CACNG4, CACNG5, CACNG8
